microRNA set: CD63
Species: Homo sapiens
Database: miEAA, miRTarBase mature

microRNAs (5):
hsa-miR-6890-3p, hsa-miR-6894-3p, hsa-miR-1-3p, hsa-miR-4763-5p, hsa-miR-3943
